Organism: Sus scrofa
Source: Gene Ontology annotations
Aspect: molecular function
Evidence codes: IBA biological aspect of ancestor; IEA electronic annotation

Genes annotated directly (5):
- DKK1 (dickkopf WNT signaling pathway inhibitor 1): enables, IBA; IEA
- DKK2 (dickkopf WNT signaling pathway inhibitor 2): enables, IBA; IEA
- DKK3 (dickkopf WNT signaling pathway inhibitor 3): enables, IBA
- DKK4 (dickkopf WNT signaling pathway inhibitor 4): enables, IBA
- DKKL1 (dickkopf like acrosomal protein 1): enables, IBA

Genes annotated directly: enables, IEA (6):
- NEO1 (neogenin 1)
- TFR2 (transferrin receptor 2)
- HFE (homeostatic iron regulator)
- WNT3A (Wnt family member 3A)
- WNT9B (Wnt family member 9B)
- BMP2 (bone morphogenetic protein 2)

GO term: co-receptor binding
Binding to a coreceptor. A coreceptor acts in cooperation with a primary receptor to transmit a signal within the cell.
Identifier: GO:0039706
Parent terms: is a protein binding
